Organism: Schizosaccharomyces pombe
Source: Gene Ontology annotations
Aspect: molecular function
Evidence codes: IBA biological aspect of ancestor; IDA direct assay

Genes annotated directly (1):
- rec27 (meiotic recombination protein Rec27): enables, IDA (happens during meiosis I; part of homologous recombination) PMID:30217891

Genes annotated directly: enables, IBA (5):
ssn6 SPOM_SPAC29B12.11C dpb4 pwp1 rsc7

Further genes annotated to more specific terms (5):
php2 sfc1 sfc3 sfc4 sfc6

GO term: chromatin DNA binding
Binding to DNA that is assembled into chromatin.
Identifier: GO:0031490
Parent terms: is a DNA binding; is a chromatin binding
Child terms with annotated genes: chromatin insulator sequence binding (4); chromatin loop anchoring activity (1)
